Organism: Mus musculus
Source: singleCellBase
Tissue: Brain

Markers, PMID 30872278 (1):
- Id3 (inhibitor of DNA binding 3)

Cell type: Apical progenitors, Brain
Papers: Defining developmental diversification of diencephalon neurons through single cell gene expression profiling
